Term: thyroid gland
Species: Mus musculus
Database: TISSUES (Jensen lab), knowledge channel; confidence from 1 to 5
Description: A two-lobed endocrine gland found in all vertebrates, located in front of and on either side of the trachea in humans, and producing various hormones, such as triiodothyronine and calcitonin.
Identifier: BTO:0001379
Parent terms: is a endocrine gland; part of throat
Aspect: BrendaTissueOBO

Genes annotated directly: confidence 4, UniProtKB-RC (22):
Tg, Rpl10, Gfra4, Thrb, Calca, Mcat, Lhfpl5, Inpp5d, Relt, Mrpl28, Pon3, Pmp2, Bmp2, Rpl10-ps3, Upk3bl, Entrep1, Myh1, Coxfa4l2, Tmem88, Lypd2, Tyw5, Atp11c
